GO term: peptidase activator activity
Species: Caenorhabditis elegans
Database: Gene Ontology annotations
Description: Binds to and increases the activity of a peptidase.
Identifier: GO:0016504
Parent terms: is a enzyme activator activity; is a peptidase regulator activity
Child terms with annotated genes: peptidase activator activity involved in apoptotic process (2); deubiquitinase activator activity (1); endopeptidase activator activity (5)
Aspect: molecular function
Evidence codes: IBA biological aspect of ancestor; IDA direct assay; IEA electronic annotation

Genes annotated directly (5):
- fbl-1 (Fibulin-1): enables, IEA
- psme-4 (Proteasome activator complex subunit 4): enables, IEA; IBA
- sbt-1 (Neuroendocrine protein 7B2): enables, IDA PMID:9726255
- T28B8.3 (DUF3437 domain-containing protein;Proteasome activator complex subunit 4 C-terminal domain-containing protein): enables, IEA; IBA
- T28B8.4 (Proteasome activator complex subunit 4): enables, IEA; IBA

Further genes annotated to more specific terms (6):
- psme-3 (Proteasome activator PA28 C-terminal domain-containing protein;Proteasome activator complex subunit 3)
- wdr-20 (WD repeat-containing protein 20 homolog;WD_REPEATS_REGION domain-containing protein)
- rpn-13 (Proteasomal ubiquitin receptor ADRM1 homolog)
- ced-3 (Cell death protein 3 subunit p17)
- csp-2 (Putative inactive caspase subunit p14)
- ced-4 (Cell death protein 4)
